pyruvate transmembrane transport
Bos taurus, Gene Ontology annotations

The directed movement of pyruvate across a membrane.

Identifier: GO:1901475
Synonyms: pyruvate membrane transport
Parent terms: is a pyruvate transport; is a carboxylic acid transmembrane transport
Child terms with annotated genes: pyruvate import into mitochondria (3)
Aspect: biological process
Evidence codes: IEA electronic annotation; ISS sequence or structural similarity

Genes annotated directly (2):
- SLC16A1 (solute carrier family 16 member 1): involved in, ISS
- SLC16A3 (solute carrier family 16 member 3): involved in, IEA

Further genes annotated to more specific terms (3):
- MPC1 (mitochondrial pyruvate carrier 1)
- MPC1L (mitochondrial pyruvate carrier 1 like)
- MPC2 (mitochondrial pyruvate carrier 2)
